# protein disulfide isomerase activity

Organism: Danio rerio
Source: Gene Ontology annotations
Aspect: molecular function
Evidence codes: IBA biological aspect of ancestor; IEA electronic annotation; ISS sequence or structural similarity

Catalysis of the rearrangement of both intrachain and interchain disulfide bonds in proteins.

Genes annotated directly (2):
- tmx3a (thioredoxin related transmembrane protein 3a): enables, IEA; ISS
- qsox1 (quiescin Q6 sulfhydryl oxidase 1): enables, IBA

Genes annotated directly: enables, IEA (4):
tmx1, creld1b, tmx3b, pdia8

Genes annotated directly: enables, IEA; IBA (4):
pdia2 txndc5 pdia3 p4hb

Identifier: GO:0003756
Synonyms: disulphide bond formation; protein disulfide-isomerase; protein disulphide isomerase activity; protein thiol-disulfide exchange; protein thiol-disulphide exchange
Parent terms: is a intramolecular oxidoreductase activity, transposing S-S bonds; is a catalytic activity, acting on a protein
